Organism: Drosophila melanogaster
Source: Gene Ontology annotations
Aspect: biological process
Evidence codes: IMP mutant phenotype

Genes annotated directly (1):
- AOX1 (Aldehyde oxidase 1): involved in, IMP PMID:24737760

GO term: pyridoxal metabolic process
The chemical reactions and pathways involving 3-hydroxy-5-(hydroxymethyl)-2-methyl-4-pyridinecarboxaldehyde, one of the vitamin B6 compounds. Pyridoxal, pyridoxamine and pyridoxine are collectively known as vitamin B6, and are efficiently converted to the biologically active form of vitamin B6, pyridoxal phosphate.
Identifier: GO:0042817
Synonyms: pyridoxal metabolism
Parent terms: is a aldehyde metabolic process; is a vitamin B6 metabolic process
